NALF2 (Homo sapiens): relations recorded in MSigDB transcription factor motif sets

NALF2 has its expression controlled by AR; ESRRA; GTF3A; HNF4A; MAZ; NR1H3; PITX2; RFX1; RREB1; RXRB; SF1; SREBF1; TCF3.